Organism: Homo sapiens
Source: Harmonizome
Gene-disease associations curated from genetic association studies

body mass; bone density: CALCR, VDR
  disease cluster belonging to disease group metabolic (Genetic Association Database)
helicobacter infections; precancerous conditions; stomach neoplasms: IL10, IL1B, IL1RN, NOD2, SOD2
  disease cluster belonging to disease group cancer (Genetic Association Database)
breast cancer; insulin-like growth factor: IGF1, IGFBP3
  disease cluster belonging to disease group cancer (Genetic Association Database)
hepatitis c; liver cirrhosis; liver cirrhosis, alcoholic: AGT, SERPINE1, TGFB1
  disease cluster belonging to disease group infection (Genetic Association Database)
reduced levels of von willebrand factor messenger rna: VWF
  disease cluster belonging to disease group other (Genetic Association Database)
fatty liver; insulin resistance; iron overload: HFE
  disease cluster belonging to disease group unknown (Genetic Association Database)
heart diseases; hyperplasia; liver diseases; telangiectasia, hereditary hemorrhagic: ACVRL1
  disease cluster belonging to disease group cardiovascular (Genetic Association Database)
diabetes mellitus, type 1; diabetic retinopathy: HLA-DQB1
  disease cluster belonging to disease group unknown (Genetic Association Database)
male-to-female transsexualism: AR, CYP19A1, ESR2
  disease cluster belonging to disease group other (Genetic Association Database)
colorectal neoplasms; esophageal neoplasms; oesophageal neoplasm; stomach neoplasms: TNF
  disease cluster belonging to disease group cancer (Genetic Association Database)
myocardial infarct; hypertension; stroke: KCNMB1
  disease cluster belonging to disease group cardiovascular (Genetic Association Database)
hiv infections; sexually transmitted diseases: CD209, CLEC4M, CXCL12
  disease cluster belonging to disease group infection (Genetic Association Database)
parvovirus b19 infection: IFNG, TGFB1, TNF
  disease cluster belonging to disease group infection (Genetic Association Database)
kidney diseases; urolithiasis: VDR
  disease cluster belonging to disease group renal (Genetic Association Database)
arrhythmogenic right ventricular dysplasia; cardiomyopathies: PKP2
  disease cluster belonging to disease group cardiovascular (Genetic Association Database)
alcoholic liver diseases; alcoholism; liver diseases, alcoholic; pancreatitis, alcoholic: CYP2E1
  disease cluster belonging to disease group unknown (Genetic Association Database)
ibuprofen clearance: CYP2C8
  disease cluster belonging to disease group pharmacogenomic (Genetic Association Database)
aortic valve stenosis; calcinosis: APOE
  disease cluster belonging to disease group cardiovascular (Genetic Association Database)
glomerulonephritis, iga; iga glomerulonephritides; lupus nephritis; nephritis sle: C5, IRF5, STAT4, TGFB1, TRAF1
  disease cluster belonging to disease group renal (Genetic Association Database)
adrenal cortex neoplasms; breast neoplasms; li-fraumeni syndrome: TP53
  disease cluster belonging to disease group cancer (Genetic Association Database)
aspergillosis; lung diseases, fungal: IL10, LTA, PLG, TNF, TNFRSF1A, TNFRSF1B
  disease cluster belonging to disease group unknown (Genetic Association Database)
community-acquired infections; pneumonia: SERPINE1
  disease cluster belonging to disease group unknown (Genetic Association Database)
carcinoma, basal cell; carcinoma, squamous cell; melanoma; postoperative complications; skin basal cell carcinoma; skin neoplasms; squamous cell carcinoma: PTGS2
  disease cluster belonging to disease group cancer (Genetic Association Database)
hypertension; cerebral infarction: SERPINE1
  disease cluster belonging to disease group cardiovascular (Genetic Association Database)
tumor proliferation and other prognostic indicators: TP53
  disease cluster belonging to disease group cancer (Genetic Association Database)
breast cancer risk: VDR
  disease cluster belonging to disease group cancer (Genetic Association Database)
b-cell lymphomas; lymphoma, b-cell; neutropenia: FCGR3A
  disease cluster belonging to disease group cancer (Genetic Association Database)
apoplexy; diabetes mellitus; dyslipidemias; hypertension; obesity; stroke: SERPINE1
  disease cluster belonging to disease group metabolic (Genetic Association Database)
aortic aneurysm, abdominal; aortic diseases; arterial occlusive diseases: HLA-A, HLA-B, HLA-DRB1
  disease cluster belonging to disease group cardiovascular (Genetic Association Database)
hyperandrogenism; hyperinsulinism; insulin resistance: STK11
  disease cluster belonging to disease group metabolic (Genetic Association Database)

Collection: GAD Gene-Disease Associations
